GO term: iron ion sequestering activity
Species: Homo sapiens
Database: Gene Ontology annotations
Description: Binding to an iron ion to prevent it from interacting with other partners or to inhibit its localization to the area of the cell or complex where it is active.
Identifier: GO:0140315
Parent terms: is a metal ion sequestering activity
Aspect: molecular function
Evidence codes: IDA direct assay; IEA electronic annotation; NAS non-traceable author statement

Genes annotated directly (3):
- NAGLU (N-acetyl-alpha-glucosaminidase): enables, IEA
- FTH1 (ferritin heavy chain 1): enables, IDA (has input FTH1) PMID:9924025
- LCN2 (lipocalin 2): enables, IDA PMID:27780864

Complexes and other annotated entities (2):
- FTH1-FTL, Ferritin complex: enables, NAS PMID:33864445
- Nuclear Ferritin complex, FTH1: enables, NAS PMID:33864445
